Module: M15.8 Gene transcription
Species: Homo sapiens
Database: BloodGen3 blood transcription modules
Module aggregate: A2
Method: co-expression across 16 blood transcriptome conditions

Genes (51):
- ABHD17AP1 (ABHD17A pseudogene 1)
- ACYP2 (acylphosphatase 2)
- ANKRD54 (ankyrin repeat domain 54)
- ANXA6 (annexin A6)
- BIVM (basic, immunoglobulin-like variable motif containing)
- C12orf43 (chromosome 12 open reading frame 43)
- CCL23 (C-C motif chemokine ligand 23)
- CHMP7 (charged multivesicular body protein 7)
- CRY1 (cryptochrome circadian regulator 1)
- CYP2R1 (cytochrome P450 family 2 subfamily R member 1)
- DCUN1D4 (defective in cullin neddylation 1 domain containing 4)
- DUSP14 (dual specificity phosphatase 14)
- EIF5A2 (eukaryotic translation initiation factor 5A2)
- EXD2 (exonuclease 3'-5' domain containing 2)
- GNGT2 (G protein subunit gamma transducin 2)
- HRAS (HRas proto-oncogene, GTPase)
- IFT38 (intraflagellar transport 38)
- IFT74 (intraflagellar transport 74)
- IPO13 (importin 13)
- LGMN (legumain)
- LMTK3 (lemur tail kinase 3)
- LRIG2 (leucine rich repeats and immunoglobulin like domains 2)
- LRRC8C (leucine rich repeat containing 8 VRAC subunit C)
- LSG1 (large 60S subunit nuclear export GTPase 1)
- MAGEH1 (MAGE family member H1)
- HS.513000
- HS.571502
- HS.66187
- MRPS18B (mitochondrial ribosomal protein S18B)
- MTERF1 (mitochondrial transcription termination factor 1)
- NAA35 (N-alpha-acetyltransferase 35, NatC auxiliary subunit)
- NDFIP2 (Nedd4 family interacting protein 2)
- NDUFAF4 (NADH:ubiquinone oxidoreductase complex assembly factor 4)
- NTHL1 (nth like DNA glycosylase 1)
- NUDCD2 (NudC domain containing 2)
- NUP188 (nucleoporin 188)
- PARP16 (poly(ADP-ribose) polymerase family member 16)
- PGAM5 (PGAM family member 5, mitochondrial serine/threonine protein phosphatase)
- PPAN (peter pan homolog)
- RDH13 (retinol dehydrogenase 13)
- RFXAP (regulatory factor X associated protein)
- RRP15 (ribosomal RNA processing 15 homolog)
- RUVBL1 (RuvB like AAA ATPase 1)
- SEM1 (SEM1 26S proteasome subunit)
- SIMC1 (SUMO interacting motifs containing 1)
- SNHG3-RCC1
- STAP1 (signal transducing adaptor family member 1)
- SUPV3L1 (Suv3 like RNA helicase)
- THUMPD2 (THUMP domain 2 tRNA and snRNA guanosine methyltransferase)
- TMEM263 (transmembrane protein 263)
- ZNF805 (zinc finger protein 805)
